Organism: Drosophila melanogaster
Source: Alliance of Genome Resources disease annotations
Evidence codes: IEA electronic annotation

Associated genes (1):
- Cbl (Cbl proto-oncogene): implicated via orthology, IEA based on CBLB (Hsa)

Disease: infantile onset multisystem autoimmune disease 3
An infantile onset multisystem autoimmune disease characterized by the onset of various systemic autoimmune manifestations in the first months or years of life that has material basis in homozygous mutation in the CBLB gene on chromosome 3q13.
Identifier: DOID:0061162
Synonyms: ADMIO3; CBLB deficiency
Parent terms: is a autosomal recessive disease; is a infantile onset multisystem autoimmune disease
